Organism: Mus musculus
Source: miEAA, miRBase Seed family mature

microRNAs (1):
- mmu-miR-6930-3p

microRNA set: UGGCCUC
